Relations of Homo sapiens ITGA8 in curated interaction databases, through Pathway Commons

ITGA8 interacts with ARFGEF1 (BioGRID) [PMID 33961781]; ARFGEF2 (BioGRID) [PMID 33961781]; ART3 (BioGRID) [PMID 26186194, 28514442]; BST1 (BioGRID) [PMID 33961781]; BTNL8 (IntAct/BioGRID) [PMID 26186194, 28514442, 33961781]; CALR3 (IntAct/BioGRID) [PMID 26186194, 28514442]; CCL22 (IntAct/BioGRID) [PMID 28514442]; CD160 (BioGRID) [PMID 33961781]; CEACAM8 (BioGRID) [PMID 33961781]; CKMT1A (IntAct/BioGRID) [PMID 30021884]; CKMT1B (IntAct/BioGRID) [PMID 30021884]; CLDND1 (BioGRID) [PMID 33961781]; CLU (IntAct/BioGRID) [PMID 28514442, 33961781]; DECR2 (BioGRID) [PMID 33961781]; DEFB109B (BioGRID) [PMID 33961781]; DEFB135 (BioGRID) [PMID 33961781]; DEFB136 (BioGRID) [PMID 33961781]; DHRS7 (BioGRID) [PMID 33961781]; DKKL1 (IntAct/BioGRID) [PMID 28514442, 33961781]; DSC3 (BioGRID) [PMID 33961781]; EDDM3A (BioGRID) [PMID 33961781]; FBXO2 (BioGRID) [PMID 33961781]; GML (BioGRID) [PMID 33961781]; GPIHBP1 (BioGRID) [PMID 33961781]; GPRC5C (BioGRID) [PMID 33961781].
ITGA8 interacts with H1-4 (IntAct/BioGRID) [PMID 30021884]; HIGD1A (BioGRID) [PMID 33961781]; HOOK3 (BioGRID) [PMID 33961781]; ITGB1 (BIND/BioGRID) [PMID 7559467, 7768999, 33961781]; ITIH2 (BioGRID) [PMID 33961781]; LCN9 (BioGRID) [PMID 33961781]; LCTL (BioGRID) [PMID 33961781]; LEMD3 (BioGRID) [PMID 33961781]; LGALS1 (BioGRID) [PMID 33961781]; LLCFC1 (BioGRID) [PMID 33961781]; LY6G5C (BioGRID) [PMID 33961781]; NPAP1 (BioGRID) [PMID 33961781]; NPNT (BioGRID) [PMID 11470831]; NUS1 (BioGRID) [PMID 33961781]; PCDHGA10 (BioGRID) [PMID 33961781]; PDGFRA (BioGRID) [PMID 33961781]; PICK1 (BioGRID) [PMID 33961781]; PNLIPRP1 (IntAct/BioGRID) [PMID 28514442, 33961781]; PSCA (BioGRID) [PMID 33961781]; PTCH1 (BioGRID) [PMID 26186194]; PTPRK (IntAct/BioGRID) [PMID 26186194, 28514442, 33961781]; SCGB1D4 (IntAct/BioGRID) [PMID 28514442]; SIAE (BioGRID) [PMID 26186194]; ST8SIA4 (IntAct/BioGRID) [PMID 28514442]; SUSD4 (IntAct/BioGRID) [PMID 26186194, 28514442, 33961781].
ITGA8 interacts with SUSD5 (BioGRID) [PMID 33961781]; TAFA4 (BioGRID) [PMID 33961781]; TAFAZZIN (IntAct/BioGRID) [PMID 26186194, 28514442, 33961781]; THEM6 (BioGRID) [PMID 33961781]; TMEM25 (IntAct/BioGRID) [PMID 28514442, 33961781]; TRAPPC5 (BioGRID) [PMID 33961781]; TRAV20 (BioGRID) [PMID 33961781]; ZDHHC17 (BioGRID) [PMID 33961781]; ZDHHC18 (BioGRID) [PMID 33961781]; ZNRF3 (BioGRID) [PMID 33961781].
ITGA8 is in a complex with ITGB1 (IntAct/CORUM) [PMID 7559467, 12297042, 14681455, 19693543].